glaucoma
Homo sapiens, DISEASES (Jensen lab), knowledge channel; confidence from 1 to 5

An eye disease that is characterized by an unstable or a sustained increase in the intraocular pressure which the eye cannot withstand without damage to its structure or impairment of its function.

Identifier: DOID:1686
Synonyms: glaucomas
Parent terms: is a eye disease; is a ocular hypertension

Genes annotated directly: confidence 4, UniProtKB-KW (15):
CYP1B1, COL18A1, TMCO1, MYOC, LOXL1, EFEMP1, WDR36, RPGRIP1, ASB10, TEK, TBK1, LTBP2, GPATCH3, OPTN, NTF4
